Organism: Drosophila melanogaster
Source: Alliance of Genome Resources curated wild-type expression

Genes expressed here (2):
- eve (even skipped): (embryonic stage 16, immunohistochemistry) PMID:12417636
- per (period): (embryonic stage 17, in situ reporter) PMID:20558325; (embryonic stage 16, in situ reporter) PMID:20558325

Structure: larval A1-7-innervating DA2 motor neuron
Larval DO1 motor neuron that innervates a muscle of segments A1-7. Its dendritic arborization occupies the lateral and intermediate domains of the ventral nerve cord neuropil. It exits the ventral nerve cord via the anterior root of the intersegmental nerve and innervates the DA2 muscle with type Ib boutons (Landgraf et al., 1997; Hoang and Chiba, 2001). The muscle it innervates is one segment posterior to its soma (Zarin and Labrador, 2019).
Identifier: FBbt:00002311
Synonyms: A1-7 U3 motor neuron; abdominal A1-7 DA2 motor neuron; MN-DA2 neuron; MN2-Ib
Parent terms: is a larval DA2 motor neuron; is a abdominal segment motor neuron; is a larval lateral A1-7-innervating ISN motor neuron
